Organism: Rattus norvegicus
Source: Rat Genome Database disease ontology annotations
Evidence codes: ISO sequence orthology

Genes annotated directly (1):
- Cln6 (CLN6, transmembrane ER protein): ISO from OMIM; ISO from ClinVar PMID:21549341

Disease: neuronal ceroid lipofuscinosis 6B
A neuronal ceroid lipofuscinosis that is characterized by adult-onset of progressive myoclonus epilepsy, ataxia, loss of motor function, dysarthria, progressive dementia, and progressive cerebral and cerebellar atrophy on brain imaging and has material basis in homozygous or compound heterozygous mutation in the CLN6 gene on chromosome 15q23.
Identifier: DOID:0110730
Synonyms: CEROID LIPOFUSCINOSIS, NEURONAL, 6B (KUFS TYPE); CLN4A; CLN6B; neuronal ceroid lipofuscinosis 4A; neuronal ceroid lipofuscinosis 4A (Kufs type), autosomal recessive; neuronal ceroid lipofuscinosis 4A, autosomal recessive
Parent terms: is a autosomal recessive disease; is a neuronal ceroid lipofuscinosis
